# dTDP-glucose 4,6-dehydratase activity

Organism: Candida albicans SC5314
Source: Gene Ontology annotations
Aspect: molecular function
Evidence codes: IBA biological aspect of ancestor; IDA direct assay; IEA electronic annotation

Catalysis of the reaction: dTDP-glucose = dTDP-4-dehydro-6-deoxy-alpha-D-glucose + H2O.

Genes annotated directly (1):
- GAL102 (Gal102p): enables, IDA PMID:22114559; IEA; IBA

Identifier: GO:0008460
Parent terms: is a hydro-lyase activity
